Organism: Rattus norvegicus
Source: Rat Genome Database disease ontology annotations
Evidence codes: ISO sequence orthology

Genes annotated directly (1):
- Tfe3 (transcription factor binding to IGHM enhancer 3): ISO from OMIM; ISO from ClinVar PMID:25741868

Disease: INTELLECTUAL DEVELOPMENTAL DISORDER, X-LINKED, SYNDROMIC, WITH PIGMENTARY MOSAICISM AND COARSE FACIES
This disease is characterized by a phenotypic triad of severe developmental delay, coarse facial dysmorphisms, and Blaschkoid pigmentary mosaicism. The disorder affects both males and females.
Identifier: DOID:9001418
Synonyms: MRXSPF; X-linked syndromic intellectual developmental disorder with pigmentary mosaicism and coarse facies
Parent terms: is a intellectual disability; is a Facies
